Organism: Bos taurus
Source: Gene Ontology annotations
Aspect: biological process
Evidence codes: IEA electronic annotation

Genes annotated directly (1):
- KIF9 (kinesin family member 9): involved in, IEA

Further genes annotated to more specific terms (51):
AFG2B ANKZF1 ASCC2 ASCC3 AURKA CDK1 CDK5RAP3 DDRGK1 EIF2D ELAC1 FAF2 GFM2 HBS1L HDAC6 KIF5B KLHDC10 LTN1 MCTS1 MRPL58 MRRF MTIF2 MTIF3 MTRFR NEDD9 NEMF
PELO PLIN2 PLIN3 PNPLA2 PTRH1 RACK1 RNF10 RNF14 RNF25 RRP7 SAYSD1 SKIC3 SKIC8 SPAST STX5 TCF25 TRIM21 TRIP4 TRNT1 UFL1 UFSP2 USP10 VCP VRK1 ZFAND1
ZNF598

GO term: organelle disassembly
The disaggregation of an organelle into its constituent components.
Identifier: GO:1903008
Synonyms: organelle degradation
Parent terms: is a organelle organization; is a cellular component disassembly
Child terms with annotated genes: ribosome disassembly (34); cytoplasmic stress granule disassembly (5); spindle disassembly (3); cilium disassembly (4); Golgi disassembly (3); lipid droplet disassembly (3)
